MNS
Homo sapiens, Probes & Drugs

Targets (5):
- MTOR (mechanistic target of rapamycin kinase): cellular pActivity 5.6
- NLRP3 (NLR family pyrin domain containing 3): biochemical pActivity 5.67; cellular pActivity 5.67
- SRC (SRC proto-oncogene, non-receptor tyrosine kinase): inhibitor; biochemical pActivity 4.56
- SYK (spleen associated tyrosine kinase): inhibitor; biochemical pActivity 5.55
- VCP (valosin containing protein): covalent; biochemical pActivity 5.77; cellular pActivity 5.8
